GO term: maintenance of translational fidelity
Species: Saccharomyces cerevisiae S288C
Database: Gene Ontology annotations
Description: Suppression of the occurrence of translational errors, such as codon-anticodon mis-paring, during the process of translation of a protein using an mRNA template.
Identifier: GO:1990145
Parent terms: is a macromolecule biosynthetic process; part of translation
Aspect: biological process
Evidence codes: IBA biological aspect of ancestor; IDA direct assay; IMP mutant phenotype; NAS non-traceable author statement

Genes annotated directly (19):
- ASC1 (40S ribosomal protein RACK1 ASC1): acts upstream of or within, IMP PMID:30465652
- BUD32 (serine/threonine protein kinase BUD32): involved in, NAS PMID:21183954
- CGI121 (Cgi121p): involved in, NAS PMID:21183954
- COX4 (cytochrome c oxidase subunit IV): involved in, IMP PMID:28100667
- EFB1 (translation elongation factor 1 subunit beta): involved in, IMP PMID:10409717
- EFT1 (elongation factor 2): involved in, IMP PMID:16950777
- EFT2 (elongation factor 2): involved in, IMP PMID:16950777
- GON7 (chromatin DNA-binding EKC/KEOPS complex subunit GON7): involved in, NAS PMID:21183954
- KAE1 (tRNA N6-adenosine threonylcarbamoyltransferase): involved in, NAS PMID:21183954
- MBF1 (multiprotein-bridging factor 1): involved in, IDA PMID:30465652
- MBP1 (transcription factor MBP1): acts upstream of or within, IMP PMID:30465652
- PCC1 (chromatin DNA-binding EKC/KEOPS complex subunit PCC1): involved in, NAS PMID:21183954
- RPL2A (60S ribosomal protein uL2 RPL2A): involved in, IMP PMID:18263608
- RPL3 (60S ribosomal protein uL3 RPL3): involved in, IMP (part of translational elongation) PMID:26826131; IMP PMID:9858562
- RPS12 (40S ribosomal protein eS12 RPS12): involved in, IDA PMID:32408794; IBA
- RPS23A (40S ribosomal protein uS12 RPS23A): involved in, IDA PMID:28257692
- RPS3 (40S ribosomal protein uS3 RPS3): acts upstream of or within, IMP PMID:30465652
- RPS31 (ubiquitin-40S ribosomal protein eS31 RPS31 fusion protein): involved in, IMP PMID:32408794
- SUI1 (translation initiation factor eIF1): involved in, IMP PMID:9488467

Complexes and other annotated entities (1):
- KEOPS tRNA N6-adenosine threonylcarbamoyltransferase complex: involved in, NAS PMID:21183954
